Transcription factor: PAX4 (paired box 4)
Species: Homo sapiens
Database: ChEA3, Enrichr query co-occurrence library
Content: the 300 genes that most often appear with the factor in gene lists submitted for enrichment analysis

Co-occurring genes (297):
HEPACAM2 PDHX CXCL10 CACNA1A NEUROD1 SCN3A PAX6 EGR1 PTP4A3 NCOA3 FOS C1QTNF1 ESR1 INSM1 PCSK1 HNF4A NEUROG3 PCK1 NR4A2 FOXA2 DLEC1 DDC MYCBP2 SLC6A2 HNF1A
RGS16 NR5A1 TINAGL1 ASCL2 GAD2 FEV FOXA1 CPE RGS9BP GPD1 SNAP25 CADPS2 EFNA2 APEX1 KCNH1 FRMPD1 FOXD3 RASD1 ADRA2A LHFPL3 EPHX1 SLC17A6 ISL1 CPA4 SLC2A2
GRIN2A IL6 HNF1B PCDHB16 S100G EGR2 ETS1 DCX SOX5 NR2F1 SLC8A1 TNFRSF11A NEFM PRUNE2 UNC80 PAX5 PLPPR3 TXNIP ENTPD3 LGALS12 DGKB TTR MELTF RAB3B RASSF6
SYT4 TSPAN1 ASB4 MPP2 MMP25 PROX1 FBF1 TENM4 AURKB SLC18A2 IAPP ACP3 CHRNB4 HIF1A KIF5C PSMA7 HES2 ARRDC4 MYT1L SOX6 MYB NEURL1 CREM PTPRN2 B3GALT2
ADH7 CXXC4 MLXIPL IRF1 STAT1 CRYBA2 SGCG RGS18 NPPC CHRNA1 IL5RA TH GLRA3 RUNX1 RXRG UNC5C TSPAN12 KRT19 SOX9 SCGN PLCXD3 HSD17B13 CADM1 LRIG1 CNIH2
OTULINL MAFB PPARG GLP1R PTF1A GATA4 P2RY1 AVIL CCL5 SLC26A4 GNG4 BHLHE40 CDHR1 TEAD1 FOXB1 VSIG2 ATP8A1 TAC1 SLC35D3 DLK1 LMX1A G6PC2 NEGR1 ADAMTSL1 CPAMD8
CCR7 ST18 CDK5R2 PTGS2 CHGB SOX2 CNTN1 MNX1 ONECUT1 NR1H4 CHGA KCNA3 CDX2 RFX6 GFI1 PBX1 TRPM5 FAM13C SCIN TFF3 CDKN1A SCG5 MAP4K2 MEG8 CADPS
PAX3 CFTR TPH1 TRIM9 CAMTA1 KLF4 ADAM22 LRRC66 ACTA1 MGAT4C LRRN3 DNAH5 SLC30A8 MYC LOXL2 TENT5C FGFR1 CACNA1E POU3F3 ECEL1 KCNB1 GRIA4 CNMD BTF3P11 SOAT2
ATF3 PAH ELMO1 PPARA GATA3 POU3F2 HOOK2 ISX TDO2 CSTB FAM107A SST TRPM3 ESRRG IGFBP5 PTPRN ERMN PITX2 ABCC9 FOXM1 ETV1 FOXQ1 MYOM1 APOBEC2 CDH2
ONECUT2 FZD9 GARIN1B MYOD1 PRDM1 CACNA1C RFX4 PITX1 CEBPD SCG2 GCG PRNP GFAP RFX3 HOPX PON1 NR2E3 TRPM2 PAEP RAB30 CACNG5 VWA5B2 SPDEF RGS2 FMN1
PKMYT1 IGF1R VAT1L OPCML KIRREL3 C2CD4A GREB1 CELSR1 ALCAM SYT5 SLC38A11 CPNE1 TSPAN5 CHEK2 TGFBR3 MEST KCNA1 IYD WNT3 IGSF11 GAP43 CASR MECOM RUNX1T1 PXDN
PDE3A ASCL1 PRR15L GAST PPP1R1A KCNJ6 SERPINE1 CLDN4 COLEC11 PDGFB UBXN10 CD8A FOXA3 NEUROD2 MYCN FOXC1 STAT3 PRG4 CEBPA THBD GNAS NLRP6
